split hand-foot malformation 1 with sensorineural hearing loss
Homo sapiens, Alliance of Genome Resources disease annotations

A split-hand/foot malformation characterized by split-hand/foot malformation and sensorineural hearing impairment that has material basis in homozygous mutation in the DLX5 gene on chromosome 7q21.

Identifier: DOID:0090024
Synonyms: congenital deafness and split hands and feet; congenital deafness with split hands and feet; SHFM1D; split-hand/foot malformation 1 with sensorineural hearing loss, autosomal recessive
Parent terms: is a autosomal recessive disease; is a split hand-foot malformation; is a sensorineural hearing loss; is a Congenital Foot Deformities; is a Congenital Hand Deformities
Evidence codes: IAGP association of genotype and phenotype

Associated genes (1):
- DLX5 (distal-less homeobox 5): implicated, IAGP
